# SRCAP (Snf2 related CREBBP activator protein)

Organism: Homo sapiens
Source: ChEA3 tissue library, heart
Content: genes co-expressed with the factor in samples of this tissue

Co-expressed genes (300):
RESF1, GATAD2A, CHD7, INPP5B, COG1, ZNF90, ZNF675, NBEAL2, TENT5C, CYSLTR1, PTPN2, CRTC2, DDX10, SLC43A2, RINT1, PLPP5, TMEM161B, PTK2B, FAM117A, ANKRD20A19P, GATD1, SLC2A14, ZNF66, MAB21L3, PAXBP1,
GMFG, TMEM266, AP002962.1, NTAN1, CACNB4, MICOS10-NBL1, ATP7A, TXNL1, SLC18A1, LPGAT1, IL7, GSTA10P, RAB4B, PGM5P2, NAA15, NPRL3, STARD9, GNB1L, VPS37A, POLI, NBR1, ATP6V0D1, ECHDC1, CCT7, CCDC88B,
PSMD14, RAB11FIP1, VPS29, KCNE4, PIKFYVE, RB1, FAM53B, ADAR, EPHB4, LTBP3, HLA-DQA1, PLIN5, KMT2D, KREMEN1, NUP214, ZC3H7B, PCID2, SUPT4H1, SNRK, ELOVL5, GSTT1, SNRPD3, SMARCC2, NDUFV3, SELENOF,
BRPF3, SRRM2, AOPEP, PTGES3, NCOA6, WBP4, SPEN, EP400, CA1, ZNF592, YBX1, H4C3, MAT2A, MACROH2A1, CASP2, DRC2, IKZF4, ATXN2, RRAS, PIK3C2B, FAM193A, AC008264.4, POM121, PLAGL2, RIF1,
NUCLEOLINP1, GATAD2B, PHF12, SAP130, TET3, DPY19L2P5, PRPSAP1, POM121C, GPR75, LARP1, CREBBP, ARID1A, MASP2, FDPS, KLF3P1, ATP6V0A2, ATXN7, CTC-421K24.1, BNIP3P27, RPS12P27, CYP2T1P, SETP10, NOS1AP, BIRC2, JTBP1,
ZBTB39, CTD-2010I16.1, PRPF8, SCAF4, PCDHGC4, GPR50, H2AZP4, RP11-501C14.7, LSM12P1, DCDC2B, PRDM2, MTCL2, OR7E7P, CREB3L2, SP1, POLR2KP1, ZCCHC14, BTBD18, ZNF532, GPATCH8, RP11-62J1.3, C19orf25, PHC1P1, FER, ZFHX2,
GPR179, PHB1P19, DNAJC19P8, PROSER3, RPRD2, RP11-697E2.7, HTT, MED13L, SYNE1, CBLN2, SRRM1, SYNRG, SAMD4B, MED12, VN1R81P, SAR1A, NRP2, PRDM15, NKX3-1, ANKRD11, ARSDP1, ANKRD61, RPS3AP34, NBR2, FBXL14,
CHAMP1, SENP1, MTOR, RP5-864K19.6, ATP11A, MAK, BRAP, RP11-792A8.3, ARHGAP19-SLIT1, RP11-487I5.4, SMC1A, TSSK4, CTC1, PABPC1P1, RAD54L2, FOLR1, CTA-331F8.1, MSH5, GLI2, GFI1B, E2F8, GLI3, CIT, RP11-820K3.4, KB-1907C4.2,
ENO1P2, BRD1, CTCF, RP11-589M4.4, RP11-539G18.1, RP11-201O14.1, TMEM88, PHACTR4, ZNF746, IPO5, MYOCD, AC004893.10, AC141586.5, MED1, HIF1AN, RP13-1056D16.2, PATL1, CCDC57, RP11-107F6.4, CAMSAP1, C1orf226, CRYBB2P1, GPR19, UBE4B, RP11-175P13.3,
ZSCAN22, RPS3AP43, RP1-145M24.1, DCAKD, AC021876.4, RP11-427P5.3, KRT18, AC068134.10, ZNF318, ASS1P12, SLC6A2, RP11-349G13.1, RP11-201O14.2, POLE, TJP1, RP4-800M22.2, ACTL8, RPS2P41, PCDHGB7, PGS1, DGCR8, FSHR, CBL, RUNX1T1, MTND2P40,
NRDE2, RP11-216N14.7, CSRNP2, DCAF5, TTC28, SIMC1, HIVEP1, RP11-8P13.1, RP11-188C12.2, SLC5A7, ARHGAP35, JAG1, H2AC16, BCL9, PRPS1P2, FOXJ2, RSL24D1P8, DADB-127H9.10, CLSTN2, NHSL2, CSNK2A2, TANC2, ZBED3, RRM2, BAZ1B,
BMPER, KDM6B, SLC23A2, RBM28, ZNF571, RP11-82O19.2, GOLGA2P5, GARRE1, PCDH7, DNAH10OS, DUSP8P5, CTNND1, RNF38, PRICKLE1, NEMP1, RP11-8H2.1, RP11-333E13.2, POLR2A, GAB2, FBXW8, CYP2F2P, ZNF552, RBM33, PRKAB1, R3HDM1
